Organism: Homo sapiens
Source: Rat Genome Database disease ontology annotations
Evidence codes: IAGP association of genotype and phenotype

Genes annotated directly (1):
- CENPT (centromere protein T): IAGP from ClinVar; IAGP from OMIM; IAGP from ClinVar PMID:25741868

Disease: Short Stature and Microcephaly with Genital Anomalies
Identifier: DOID:9004567
Synonyms: CENPT-RELATED CONDITION; SSMGA
Parent terms: is a microcephaly; is a Urogenital Abnormalities; is a Dwarfism
